Set: neoplasm of the adrenal cortex
Species: Homo sapiens
Database: Harmonizome dataset HPO Gene-Disease Associations
Description: The presence of a neoplasm of the adrenal cortex. (Human Phenotype Ontology, HP_0100641)
Link: http://compbio.charite.de/hpoweb/showterm?id=HP:0100641
Set type: phenotype
Association: gene-phenotype associations by mapping disease genes to disease phenotypes
Measurement: association by data aggregation

Genes (10):
- MEN1 (menin 1)
- NSD1 (nuclear receptor binding SET domain protein 1)
- CHEK2 (checkpoint kinase 2)
- MDM2 (MDM2 proto-oncogene)
- PTEN (phosphatase and tensin homolog)
- TP53 (tumor protein p53)
- APC (APC regulator of Wnt signaling pathway)
- CDKN1C (cyclin dependent kinase inhibitor 1C)
- H19 (H19 imprinted maternally expressed transcript)
- KCNQ1OT1 (KCNQ1 opposite strand/antisense transcript 1)
